Organism: Xenopus laevis
Source: Gene Ontology annotations
Aspect: biological process
Evidence codes: ISS sequence or structural similarity

Genes annotated directly (1):
- lhx1.L (LIM homeobox 1 L homeolog): acts upstream of or within, ISS

GO term: comma-shaped body morphogenesis
The process in which the comma-shaped body is generated and organized. The comma-shaped body is the precursor structure to the S-shaped body that contributes to the morphogenesis of the nephron.
Identifier: GO:0072049
Parent terms: is a anatomical structure morphogenesis; part of nephron morphogenesis
